Disease: Martsolf syndrome 1
Species: Mus musculus
Database: Alliance of Genome Resources disease annotations
Description: A syndrome characterized by intellectual deficit, congenital cataract, and hypogonadotropic hypogonadism that has material basis in homozygous or compound heterozygous mutation in RAB3GAP2 on chromosome 1q41.
Identifier: DOID:0111586
Synonyms: MARTS1
Parent terms: is a Martsolf Syndrome
Evidence codes: IEA electronic annotation

Associated genes (1):
- Rab3gap2 (RAB3 GTPase activating protein subunit 2): implicated via orthology, IEA based on RAB3GAP2 (Hsa)
